pdk2
Homo sapiens, Harmonizome dataset GeneRIF Biological Term Annotations

pyruvate dehydrogenase kinase, isozyme 2. This gene encodes a member of the pyruvate dehydrogenase kinase family. The encoded protein phosphorylates pyruvate dehydrogenase, down-regulating the activity of the mitochondrial pyruvate dehydrogenase complex. Overexpression of this gene may play a role in both cancer and diabetes. Alternatively spliced transcript variants encoding multiple isoforms have been observed for this gene. [provided by RefSeq, Dec 2010] (NCBI Entrez Gene Database, 5164)

Set type: biological term
Association: gene-biological term associations from literature-supported statements describing functions of genes
Measurement: association by literature curation

Genes (11):
- OSBPL9 (oxysterol binding protein like 9)
- PDK3 (pyruvate dehydrogenase kinase 3)
- PKD2 (polycystin 2, transient receptor potential cation channel)
- ID2 (inhibitor of DNA binding 2)
- PRKCA (protein kinase C alpha)
- PDK2 (pyruvate dehydrogenase kinase 2)
- PDK4 (pyruvate dehydrogenase kinase 4)
- HIF1A (hypoxia inducible factor 1 subunit alpha)
- PPARD (peroxisome proliferator activated receptor delta)
- PKD1 (polycystin 1, transient receptor potential channel interacting)
- TP53 (tumor protein p53)
